Set: X-linked mendelian susceptibility to mycobacterial diseases due to CYBB deficiency ORPHA:319623
Species: Homo sapiens
Database: Enrichr library Orphanet Augmented 2021
Set type: genes associated with a disease
Resource: http://www.orphadata.org/

Genes (101):
- AIF1 (allograft inflammatory factor 1)
- ALOX5 (arachidonate 5-lipoxygenase)
- AOAH (acyloxyacyl hydrolase)
- AQP9 (aquaporin 9)
- BIN2 (bridging integrator 2)
- BTK (Bruton tyrosine kinase)
- C1orf162 (chromosome 1 open reading frame 162)
- CCR1 (C-C motif chemokine receptor 1)
- CCR5 (C-C motif chemokine receptor 5)
- CD163 (CD163 molecule)
- CD180 (CD180 molecule)
- CD300A (CD300a molecule)
- CD300LB (CD300 molecule like family member b)
- CD300LF (CD300 molecule like family member f)
- CD48 (CD48 molecule)
- CD53 (CD53 molecule)
- CD84 (CD84 molecule)
- CD86 (CD86 molecule)
- CLEC10A (C-type lectin domain containing 10A)
- CLEC12A (C-type lectin domain family 12 member A)
- CLEC5A (C-type lectin domain containing 5A)
- CLEC7A (C-type lectin domain containing 7A)
- CR1 (complement C3b/C4b receptor 1 (Knops blood group))
- CSF1R (colony stimulating factor 1 receptor)
- CSF2RB (colony stimulating factor 2 receptor subunit beta)
- CSF3R (colony stimulating factor 3 receptor)
- CTSS (cathepsin S)
- CYBB (cytochrome b-245 beta chain)
- CYTH4 (cytohesin 4)
- DOCK8 (dedicator of cytokinesis 8)
- F13A1 (coagulation factor XIII A chain)
- FCER1G (Fc epsilon receptor Ig)
- FCGR2A (Fc gamma receptor IIa)
- FCGR2B (Fc gamma receptor IIb)
- FCGR2C (Fc gamma receptor IIc (gene/pseudogene))
- FCGR3A (Fc gamma receptor IIIa)
- FGD2 (FYVE, RhoGEF and PH domain containing 2)
- FGL2 (fibrinogen like 2)
- FGR (FGR proto-oncogene, Src family tyrosine kinase)
- GAPT (GRB2 binding adaptor protein, transmembrane)
- HAVCR2 (hepatitis A virus cellular receptor 2)
- HCK (HCK proto-oncogene, Src family tyrosine kinase)
- HK3 (hexokinase 3)
- IGSF6 (immunoglobulin superfamily member 6)
- IKZF1 (IKAROS family zinc finger 1)
- IL10RA (interleukin 10 receptor subunit alpha)
- IRF8 (interferon regulatory factor 8)
- ITGAM (integrin subunit alpha M)
- ITGAX (integrin subunit alpha X)
- ITGB2 (integrin subunit beta 2)
- JAML (junction adhesion molecule like)
- LAIR1 (leukocyte associated immunoglobulin like receptor 1)
- LAPTM5 (lysosomal protein transmembrane 5)
- LCP2 (lymphocyte cytosolic protein 2)
- LILRA1 (leukocyte immunoglobulin like receptor A1)
- LILRB1 (leukocyte immunoglobulin like receptor B1)
- LILRB2 (leukocyte immunoglobulin like receptor B2)
- LILRB4 (leukocyte immunoglobulin like receptor B4)
- LRRC25 (leucine rich repeat containing 25)
- LST1 (leukocyte specific transcript 1)
- LY86 (lymphocyte antigen 86)
- LYZ (lysozyme)
- MNDA (myeloid cell nuclear differentiation antigen)
- MPEG1 (macrophage expressed 1)
- MS4A14 (membrane spanning 4-domains A14)
- MS4A4A (membrane spanning 4-domains A4A)
- MS4A6A (membrane spanning 4-domains A6A)
- MS4A7 (membrane spanning 4-domains A7)
- MYO1F (myosin IF)
- NCF1 (neutrophil cytosolic factor 1)
- NCF1B (neutrophil cytosolic factor 1B (pseudogene))
- NCF1C (neutrophil cytosolic factor 1C (pseudogene))
- NCF2 (neutrophil cytosolic factor 2)
- NCF4 (neutrophil cytosolic factor 4)
- NCKAP1L (NCK associated protein 1 like)
- NFAM1 (NFAT activating protein with ITAM motif 1)
- P2RY13 (purinergic receptor P2Y13)
- PARVG (parvin gamma)
- PIK3AP1 (phosphoinositide-3-kinase adaptor protein 1)
- PIK3R5 (phosphoinositide-3-kinase regulatory subunit 5)
- PLEK (pleckstrin)
- PTAFR (platelet activating factor receptor)
- PTPRC (protein tyrosine phosphatase receptor type C)
- RGS18 (regulator of G protein signaling 18)
- RNASE6 (ribonuclease A family member 6)
- SASH3 (SAM and SH3 domain containing 3)
- SIGLEC1 (sialic acid binding Ig like lectin 1)
- SIGLEC14 (sialic acid binding Ig like lectin 14)
- SIGLEC5 (sialic acid binding Ig like lectin 5)
- SIGLEC7 (sialic acid binding Ig like lectin 7)
- SIGLEC9 (sialic acid binding Ig like lectin 9)
- SPI1 (Spi-1 proto-oncogene)
- SYK (spleen associated tyrosine kinase)
- TAGAP (T cell activation RhoGTPase activating protein)
- TASL (TLR adaptor interacting with endolysosomal SLC15A4)
- TFEC (transcription factor EC)
- TLR7 (toll like receptor 7)
- TLR8 (toll like receptor 8)
- TYROBP (transmembrane immune signaling adaptor TYROBP)
- VSIG4 (V-set and immunoglobulin domain containing 4)
- WDFY4 (WDFY family member 4)
